LOC100131564
Homo sapiens, miEAA, NPInter mature

microRNAs (83):
- hsa-miR-372-3p
- hsa-miR-299-3p
- hsa-miR-10a-3p
- hsa-miR-185-3p
- hsa-miR-519d-3p
- hsa-miR-302e
- hsa-miR-103a-2-5p
- hsa-miR-4676-3p
- hsa-miR-106b-3p
- hsa-miR-186-3p
- hsa-miR-375-3p
- hsa-miR-362-5p
- hsa-miR-520a-5p
- hsa-miR-22-3p
- hsa-miR-34a-3p
- hsa-miR-4644
- hsa-miR-130a-3p
- hsa-miR-493-5p
- hsa-miR-520d-5p
- hsa-miR-892c-3p
- hsa-miR-422a
- hsa-miR-378i
- hsa-miR-5195-3p
- hsa-miR-339-5p
- hsa-miR-214-5p
- hsa-miR-199a-5p
- hsa-miR-431-5p
- hsa-miR-449a
- hsa-miR-1306-3p
- hsa-miR-500b-5p
- hsa-miR-4306
- hsa-miR-665
- hsa-miR-144-3p
- hsa-miR-378h
- hsa-miR-138-2-3p
- hsa-miR-373-3p
- hsa-miR-216a-3p
- hsa-miR-532-3p
- hsa-miR-449b-3p
- hsa-miR-23c
- hsa-miR-302b-3p
- hsa-miR-3139
- hsa-miR-378c
- hsa-miR-129-5p
- hsa-miR-125a-3p
- hsa-miR-378e
- hsa-miR-20b-3p
- hsa-miR-1271-3p
- hsa-miR-526b-3p
- hsa-miR-187-3p
- hsa-miR-520b-3p
- hsa-miR-378f
- hsa-miR-219a-5p
- hsa-miR-93-3p
- hsa-miR-874-3p
- hsa-miR-145-3p
- hsa-miR-302a-3p
- hsa-miR-452-3p
- hsa-miR-195-3p
- hsa-miR-520e-3p
- hsa-miR-3129-5p
- hsa-miR-378b
- hsa-miR-34c-5p
- hsa-miR-199b-5p
- hsa-miR-23a-3p
- hsa-miR-520f-3p
- hsa-miR-384
- hsa-miR-423-5p
- hsa-miR-378a-5p
- hsa-miR-4319
- hsa-miR-106a-3p
- hsa-miR-378d
- hsa-miR-212-5p
- hsa-miR-371a-3p
- hsa-miR-23b-3p
- hsa-miR-4735-5p
- hsa-miR-125b-5p
- hsa-miR-28-3p
- hsa-miR-129-2-3p
- hsa-miR-302d-3p
- hsa-miR-520c-3p
- hsa-miR-31-5p
- hsa-miR-132-3p
